leukocyte cell-cell adhesion
Macaca mulatta, Gene Ontology annotations

The attachment of a leukocyte to another cell via adhesion molecules.

Identifier: GO:0007159
Synonyms: leukocyte adhesion; leukocyte cell adhesion
Parent terms: is a cell-cell adhesion
Child terms with annotated genes: leukocyte adhesion to vascular endothelial cell (21); leukocyte aggregation (10); B cell adhesion (1)
Aspect: biological process
Evidence codes: IBA biological aspect of ancestor; IEA electronic annotation

Genes annotated directly (6):
- FERMT3 (FERM domain containing kindlin 3): involved in, IEA; IBA
- ICAM1 (intercellular adhesion molecule 1): involved in, IEA; IBA
- ICAM2 (intercellular adhesion molecule 2): involved in, IBA; IEA
- ICAM4 (intercellular adhesion molecule 4): involved in, IBA; IEA
- ITGB2 (integrin subunit beta 2): involved in, IEA; IBA
- VCAM1 (vascular cell adhesion molecule 1): involved in, IBA; IEA

Genes annotated directly: involved in, IEA (19):
APOA4 CCL5 CD209 EZR F11R ITGA4 ITGAD ITGAL ITGB1 MSN NT5E PECAM1 ROCK1 SELE SELP SYK TNIP1 UMOD ZAP70

Genes annotated directly: involved in, IBA (4):
- ICAM5 (intercellular adhesion molecule 5)
- OLR1 (oxidized low density lipoprotein receptor 1)
- LOC717486 (intercellular adhesion molecule 1)
- CD177 (CD177 molecule)

Further genes annotated to more specific terms (21):
- GCNT1 (glucosaminyl (N-acetyl) transferase 1)
- MADCAM1 (mucosal vascular addressin cell adhesion molecule 1)
- STK10 (serine/threonine kinase 10)
- IL1B (interleukin 1 beta)
- ITGB7 (integrin subunit beta 7)
- CD44 (CD44 molecule)
- GOLPH3 (golgi phosphoprotein 3)
- JAM2 (junctional adhesion molecule 2)
- SELL (selectin L)
- ADD2 (adducin 2)
- SELPLG (selectin P ligand)
- S100A9 (S100 calcium binding protein A9)
- TNF (tumor necrosis factor)
- PODXL2 (podocalyxin like 2)
- S100A8 (S100 calcium binding protein A8)
- GPR35 (G protein-coupled receptor 35)
- RAC2 (Rac family small GTPase 2)
- CX3CR1 (C-X3-C motif chemokine receptor 1)
- BMP7 (bone morphogenetic protein 7)
- ITGAM (integrin subunit alpha M)
- SEMA4D (semaphorin 4D)
